Organism: Homo sapiens
Source: Harmonizome dataset NURSA Protein Complexes
Set type: protein complex
Association: protein-protein complex associations by identification of protein in complex recovered using IP-MS
Measurement: protein complex by immuno-precipitation followed by mass spectrometry

Genes (126):
CCAR2 EEF1A1 MATR3 DOCK3 HSPB1 RPLP2 MAP1B PTBP1 RUVBL2 EEF1D EEF1G RPA3 TARDBP MARS1 RFC5 SIGLEC6 POLDIP3 RFC4 H2AZ2 HSPA1L H4C1 HNRNPK RAB37 DSG4 PTPRC
DDX5 LMNA DSG1 PRDX2 RPL12 RPA2 POLR1E SMARCB1 TBL3 LDHA ACTL6A MTREX POLR1C GAPDH NDRG1 MYL6 MKI67 HNRNPH1 RPL10A CARS1 ARFGAP3 RFC1 NUMA1 ZEB1 PCMT1
GOLGA4 ZNF726 CTSD JUP HSPA5 CCDC102B FHL3 RUVBL1 H2BC10 RPS4X UBQLN1 HDAC1 ZBTB1 MAD1L1 PUM1 XRCC5 RPLP0 HSPA8 CTBP2 AHCYL2 NAT10 MYH9 PCBP2 RPL8 HSP90AB1
HCFC1 PRPF19 RBM39 XRCC6 VIM TUBA1C RPL11 RPL7 TOP2A TUBB4B DCD CLCF1 CDC5L HNRNPU ALDH6A1 NPM1 EPRS1 HSPA1A FCHO2 ANLN EXOSC10 TBL1XR1 RBBP4 IARS1 SF3B3
PARP1 RPA1 RARS1 TUBB SPTBN1 METTL3 PCBP1 FLG2 TUBA4A ACTG1 DDB1 KLHL24 TUBB3 NUCLEOLIN RFC2 TRIP13 HNRNPC RBM26 FLNA DSP EXOSC2 EEF2 KHDRBS1 GTF2I DDX39A
SF3A1

Set: EPI-2461-1 (RPA2)
